Organism: Xenopus laevis
Source: Alliance of Genome Resources disease annotations
Evidence codes: IEA electronic annotation

Associated genes (2):
- rad51.S (RAD51 recombinase S homeolog): implicated via orthology, IEA based on RAD51 (Hsa)
- rad51.L (RAD51 recombinase L homeolog): implicated via orthology, IEA based on RAD51 (Hsa)

Disease: Fanconi anemia complementation group R
A Fanconi anemia that has material basis in heterozygous mutation in the RAD51 gene on chromosome 15q15.
Identifier: DOID:0111090
Synonyms: Fanconi anemia of complementation group R; FANCR
Parent terms: is a autosomal dominant disease; is a Fanconi anemia
